KP363T
Homo sapiens, Harmonizome dataset DepMap CRISPR Gene Dependency

Colon Adenocarcinoma cell line (Cancer Dependency Map)

Link: https://depmap.org/portal/cell_line/ACH-002669
Set type: cell line
Association: gene-cell line associations by sensitivity of cell line to gene knockdown
Measurement: relative cell proliferation

Genes (426):
ROGDI, KCNN4, SLC9A1, DMXL2, E2F8, ARHGAP10, ORM1, RELT, NIBAN2, LRFN2, TEX30, RHNO1, MGME1, CCL17, NENF, VIPAS39, PIK3R2, TESC, ZNF443, CCDC77, ATM, IQGAP1, ZNF680, SLC45A2, PSG2,
CAP2, CHD1L, CEP44, NPDC1, XPNPEP1, HTT, IL1R1, TNPO2, HEXA, TASOR, PUS3, KIR2DL4, PARP1, MYLIP, VASH2, CHODL, ASF1B, DUS2, CCS, PUSL1, CYP11B1, UNC5CL, GDAP1, FBXW2, GPS2,
EXD3, AMDHD1, MAST3, ZCCHC7, CFAP90, DDIAS, SMLR1, PSG6, ZNF618, FAM185A, ECRG4, CCR5, PSG9, SIRT6, ING1, TRAF6, DSPP, RBBP7, SIX4, NOXA1, PHLDB2, TRMU, RBM15B, KIF20B, LOC105375355,
ZFP91, CHUK, THUMPD1, DYNC1LI1, WRAP73, FHL3, GEN1, EN1, GPSM1, EIPR1, TLK1, ATF3, CACNA1B, PSG8, SLC25A47, PDLIM7, VN1R4, KCNIP3, SLC34A3, MEI4, H2BW2, RIDA, APEX2, HMCES, H2BW1,
ZNF514, UAP1L1, OR1J4, OR10H5, SBSPON, CREBBP, UBALD2, UBOX5, XRCC1, DNAJB13, CCDC127, BZW1, MAP2K1, RNF103, SIMC1, DPP10, KCNT2, CIP2A, TTLL11, CSNK1A1L, OR5K1, C19orf67, MPV17, BRAF, DNASE1,
FH, MSL2, POLQ, SLC39A11, ITGA5, CSNK2A2, TIAL1, C6orf132, UCHL1, ASPRV1, LGALS9C, PPP2R5C, CATIP, ZNF253, IFNA17, FAHD2A, C1QTNF9B, SERPIND1, MAPK1, PFN3, OR4S1, RELL1, GPR25, TRIM34, KMT2E,
BEST2, SPATA45, CAMKV, CMTR2, SH3RF2, PDE4A, GPBP1L1, F13B, NLRP2, ALDH9A1, AKT1, MAP3K7, COL17A1, TTC8, TRIM43, IKBKG, TFE3, GYPC, LCE2D, AMT, CC2D1B, ZSWIM6, MORC2, RTP5, TP53BP1,
LILRB2, TSLIG3C, RAB3GAP2, WDR4, ABCC10, GNA11, OR7C2, EPSTI1, ZNF136, TMSB15A, CORO1C, AKAP1, PLAUR, FCGR2B, CFHR1, KHSRP, IKBKB, ZNF668, CYSRT1, CCDC106, DNPH1, NODAL, COL3A1, IFNA2, OR1K1,
GH2, MCF2L, PTK7, CHADL, FOXD4L5, EPG5, HOXA6, ODAD1, ZNF563, FLOT2, PKN1, CLPX, ERCC8, MAPKAP1, GNPNAT1, SH3BGRL2, FABP12, ARRB1, KRT2, LRRD1, XKR9, HIKESHI, OR6C75, FOLH1, ZNF43,
CCL4, GDF11, TRMT2B, SRGAP3, RAD50, TENT4B, PPCDC, RIPPLY3, CFAP107, HOXD11, ZNF225, CSPG4, CASTOR1, ZMAT3, VCAN, OR1E1, MCPH1, AGBL4, CCL18, NOX5, ANAPC7, SLC16A5, SARAF, DCUN1D3, TCTN3,
LHX6, ZNF69, RIF1, PPP2R5D, FAHD1, IMPA2, DRC7, TBC1D1, CFHR3, SLPI, ERI3, ESRP2, WDR93, AQP10, DIO1, AP3M2, FBXL5, USH1G, MTA1, TUSC2, KDM3A, FASTKD1, PDS5B, ASB4, C1orf216,
PSG3, GABARAPL2, GPRIN2, CAPG, TTC5, IFT122, CENPP, TSLIG2, THEM5, TNR, ZNF730, LIG1, MAPRE1, RBM18, IFIT1B, TMEM219, GFM2, WNT10B, PITRM1, CRK, ZNF705G, CYP27C1, TFEB, PPP1R35, GLMN,
SIX2, ZNF91, HEATR3, NCEH1, NSUN2, RHOH, NDRG4, TRIM50, TRMT10B, RFXANK, HERC2, LUC7L2, DPY19L2, ZNF320, TMPRSS11B, TEDC1, WWC1, PPP3R1, ADISSP, DMTF1, SLC22A15, OR6C70, RNASEH2B, PDCD6, ARRDC2,
MYL6B, SORD, SHLD1, DNAH11, SIAH3, ZIM2, EPB41L5, RASA4B, KEAP1, DISP2, IRGQ, GLRX3, RTN1, BAD, RUSC1, TLR1, TP53TG5, SURF4, CRACDL, DNAAF9, FLCN, ZNF100, IFNA4, RRAGC, RAB30,
ENHO, PDZK1, CHST11, LYLDT1, PGAP1, NUDCD2, GSDME, GARIN4, COMTD1, KRTAP10-10, IL12A, CNOT7, ACBD4, HOXB4, CCNB2, ELL2, LOC391003, TUBD1, SPEF1, CXCL11, SEMA4G, NAA35, CHMP1A, MANBAL, ASB6,
FBXW5, CD48, PTP4A3, KCTD13, CD58, ECEL1, ANTKMT, MDC1, LEPR, GOLGA8M, FUCA2, HNRNPUL1, TBL1XR1, PGM3, UGT2B17, SPNS1, RBCK1, PPP1R12C, LRRK1, PIKFYVE, MDK, ZNF451, TACO1, SCAMP3, OR52B6,
SMAD1, EGF, MSL1, ZNF284, EXOG, NBN, FAABTP, ASB7, CCL16, PEBP1, GPRC5C, FANK1, C1D, ETFB, USP12, ARL8A, UGGT1, SC5D, TCP10L, KRT18, PRAMEF2, IL6R, PACC1, CABLES1, SFXN4,
ATXN7L1
